SHORT STATURE
Homo sapiens, Enrichr library ClinVar 2025

Set type: genes associated with a disease
Resource: https://www.ncbi.nlm.nih.gov/clinvar/

Genes (36):
- GHSR (growth hormone secretagogue receptor)
- H3-3B (H3.3 histone B)
- FLNA (filamin A)
- ZNF292 (zinc finger protein 292)
- SLC10A7 (solute carrier family 10 member 7)
- SOS1 (SOS Ras/Rac guanine nucleotide exchange factor 1)
- UBR4 (ubiquitin protein ligase E3 component n-recognin 4)
- RTN4IP1 (reticulon 4 interacting protein 1)
- LAMA5 (laminin subunit alpha 5)
- FGF23 (fibroblast growth factor 23)
- SMARCA5 (SNF2 related chromatin remodeling ATPase 5)
- SBDS (SBDS ribosome maturation factor)
- LZTR1 (leucine zipper like post translational regulator 1)
- ZNF407 (zinc finger protein 407)
- NPRL2 (NPR2 like, GATOR1 complex subunit)
- XRCC4 (X-ray repair cross complementing 4)
- PTPN11 (protein tyrosine phosphatase non-receptor type 11)
- CUL7 (cullin 7)
- RYR1 (ryanodine receptor 1)
- SCUBE3 (signal peptide, CUB domain and EGF like domain containing 3)
- CUL4B (cullin 4B)
- G6PC1 (glucose-6-phosphatase catalytic subunit 1)
- FGFR3 (fibroblast growth factor receptor 3)
- COL11A1 (collagen type XI alpha 1 chain)
- CANT1 (calcium activated nucleotidase 1)
- RNF31 (ring finger protein 31)
- FBN1 (fibrillin 1)
- NRXN3 (neurexin 3)
- BCL11B (BCL11 transcription factor B)
- BMP2 (bone morphogenetic protein 2)
- COL7A1 (collagen type VII alpha 1 chain)
- MYH7B (myosin heavy chain 7B)
- RECQL (RecQ like helicase)
- STAT5B (signal transducer and activator of transcription 5B)
- ARCN1 (archain 1 coat protein complex I subunit delta)
- RORA (RAR related orphan receptor A)
